# insulin-like growth factor II binding

Organism: Homo sapiens
Source: Harmonizome dataset GO Molecular Function Annotations 2023
Set type: molecular function
Association: gene-molecular function associations from curated gene annotations
Measurement: association by literature curation

Interacting selectively and non-covalently with insulin-like growth factor II. (Gene Ontology, GO_0031995)

Genes (7):
IGFBP6, IGFBP4, IGFBP2, IGFBP5, IGFBP1, IGFBP3, INSR

Link: http://amigo.geneontology.org/amigo/term/GO:0031995
